response to testosterone
Homo sapiens, Gene Ontology annotations

Any process that results in a change in state or activity of a cell or an organism (in terms of movement, secretion, enzyme production, gene expression, etc.) as a result of a testosterone stimulus.

Identifier: GO:0033574
Synonyms: response to testosterone stimulus
Parent terms: is a response to lipid; is a response to ketone
Child terms with annotated genes: cellular response to testosterone stimulus (6)
Aspect: biological process
Evidence codes: IEA electronic annotation; ISS sequence or structural similarity; NAS non-traceable author statement

Genes annotated directly (4):
- NKX3-1 (NK3 homeobox 1): involved in, ISS; IEA
- PARK7 (Parkinsonism associated deglycase): involved in, NAS PMID:12612053
- AR (androgen receptor): involved in, NAS PMID:12612053; IEA
- EFCAB6 (EF-hand calcium binding domain 6): involved in, NAS PMID:12612053

Genes annotated directly: involved in, IEA (31):
- AVP (arginine vasopressin)
- BGLAP (bone gamma-carboxyglutamate protein)
- CA9 (carbonic anhydrase 9)
- CAD (carbamoyl-phosphate synthetase 2, aspartate transcarbamylase, and dihydroorotase)
- CALR (calreticulin)
- CBL (Cbl proto-oncogene)
- CFLAR (CASP8 and FADD like apoptosis regulator)
- DUSP1 (dual specificity phosphatase 1)
- EDN1 (endothelin 1)
- EPO (erythropoietin)
- FOXP1 (forkhead box P1)
- GBA1 (glucosylceramidase beta 1)
- GNRH1 (gonadotropin releasing hormone 1)
- GPI (glucose-6-phosphate isomerase)
- HMGCS2 (3-hydroxy-3-methylglutaryl-CoA synthase 2)
- HOXA10 (homeobox A10)
- HOXA11 (homeobox A11)
- HOXA13 (homeobox A13)
- HOXA9 (homeobox A9)
- HOXB13 (homeobox B13)
- HOXD13 (homeobox D13)
- MSTN (myostatin)
- NASP (nuclear autoantigenic sperm protein)
- PLN (phospholamban)
- PSPH (phosphoserine phosphatase)
- SRD5A1 (steroid 5 alpha-reductase 1)
- SRD5A2 (steroid 5 alpha-reductase 2)
- TBXA2R (thromboxane A2 receptor)
- THBS1 (thrombospondin 1)
- TSPO (translocator protein)
- XRN1 (5'-3' exoribonuclease 1)

Complexes and other annotated entities (1):
- AR-EFCAB6-PARK7 androgen regulating complex: involved in, NAS PMID:12612053

Further genes annotated to more specific terms (4):
ELK1, SPP1, NCOA4, NCF1
